microRNA set: JNK cascade
Species: Mus musculus
Database: miEAA, miRPathDB GO Biological process mature

microRNAs (1):
mmu-miR-33-5p
